Organism: Homo sapiens
Source: miEAA, NPInter precursor

microRNAs (1):
- hsa-mir-320a

microRNA set: SEPT1
